Relations of Homo sapiens MICU2 in curated interaction databases, through Pathway Commons

MICU2 interacts with ABTB2 (BioGRID) [PMID 33961781]; ACOX3 (IntAct/BioGRID) [PMID 26186194, 28514442, 33961781]; ACTA2 (BioGRID) [PMID 33961781]; AIFM1 (IntAct/BioGRID) [PMID 29568061, 34079125]; AKAP1 (BioGRID) [PMID 34079125]; APOO (BioGRID) [PMID 32877691]; AQP3 (BioGRID) [PMID 33961781]; ARIH1 (BioGRID) [PMID 27565346]; ARMC6 (IntAct/BioGRID) [PMID 28514442, 33961781]; ASH2L (IntAct/BioGRID) [PMID 26186194, 28514442]; ATG7 (IntAct/BioGRID) [PMID 28514442, 33961781]; BPNT1 (IntAct/BioGRID) [PMID 28514442, 33961781]; BRD7 (BioGRID) [PMID 30940648]; C2orf49 (BioGRID) [PMID 33961781]; CALM1 (BioGRID) [PMID 33961781]; CALM2 (BioGRID) [PMID 33961781]; CALM3 (BioGRID) [PMID 33961781]; CD177 (IntAct) [PMID 21193407]; CDH5 (IntAct/BioGRID) [PMID 28514442, 33961781]; CFTR (IntAct) [PMID 36012204]; CHCHD4 (BioGRID) [PMID 33961781]; CLPP (BioGRID) [PMID 31056398]; CMTR1 (BioGRID) [PMID 33961781]; COPS5 (IntAct/BioGRID) [PMID 21145461]; COX4I1 (BioGRID) [PMID 34079125].
MICU2 interacts with CPLX4 (IntAct/BioGRID) [PMID 28514442, 33961781]; CPSF7 (BioGRID) [PMID 33961781]; CSNK1D (BioGRID) [PMID 26186194]; CSNK1E (IntAct/BioGRID) [PMID 26186194, 28514442, 33961781]; CUL3 (BioGRID) [PMID 35563538]; CXCR4 (BioGRID) [PMID 33961781]; DCAF11 (IntAct/BioGRID) [PMID 28514442, 33961781]; DIABLO (BioGRID) [PMID 32877691]; ESR1 (IntAct/BioGRID) [PMID 31527615]; ESR2 (BioGRID) [PMID 29509190]; GAPVD1 (IntAct/BioGRID) [PMID 26186194, 28514442, 33961781]; GIGYF2 (BioGRID) [PMID 33961781]; GPR182 (BioGRID) [PMID 33961781]; GPRASP2 (BioGRID) [PMID 26871637]; H2BC3 (BioGRID) [PMID 27248496]; HLA-DRA (BioGRID) [PMID 33961781]; HTRA2 (IntAct/BioGRID) [PMID 31617661]; IMMP1L (IntAct/BioGRID) [PMID 31617661]; IMMP2L (IntAct/BioGRID) [PMID 31617661]; JUN (IntAct) [PMID 25609649]; KIAA1217 (BioGRID) [PMID 26186194]; KLHL22 (IntAct/BioGRID) [PMID 28514442, 33961781]; LACTB (IntAct/BioGRID) [PMID 31617661]; LCN6 (BioGRID) [PMID 33961781]; LRPAP1 (BioGRID) [PMID 33961781].
MICU2 interacts with LRRC23 (BioGRID) [PMID 33961781]; LURAP1 (BioGRID) [PMID 33961781]; MAGEA3 (BioGRID) [PMID 33961781]; MAGEA8 (BioGRID) [PMID 33961781]; MBP (HPRD) [PMID 11124993]; MCU (IntAct/BioGRID) [PMID 26387864, 30638448, 32494073]; MGARP (BioGRID) [PMID 33961781]; MICU1 (IntAct/BioGRID) [PMID 26186194, 26387864, 28514442, 30638448, 32494073, 33961781]; MYEF2 (BioGRID) [PMID 35831314]; NAGA (BioGRID) [PMID 33961781]; OMA1 (IntAct/BioGRID) [PMID 31617661]; OPA1 (BioGRID) [PMID 32877691]; PARL (IntAct/BioGRID) [PMID 31617661]; PHB2 (BioGRID) [PMID 34079125]; PKD1L2 (BioGRID) [PMID 33961781]; PON1 (IntAct/BioGRID) [PMID 28514442, 33961781]; PRKN (BioGRID) [PMID 35509820]; PYCR3 (BioGRID) [PMID 33961781]; RANBP6 (IntAct/BioGRID) [PMID 28514442, 33961781]; RBBP5 (BioGRID) [PMID 33961781]; RIGI (BioGRID) [PMID 32513696]; SCO1 (IntAct/BioGRID) [PMID 29568061]; SFXN1 (IntAct/BioGRID) [PMID 29568061, 34079125]; SLC1A1 (IntAct/BioGRID) [PMID 28514442, 33961781]; SLC25A12 (BioGRID) [PMID 32877691].
MICU2 interacts with SLC25A51 (BioGRID) [PMID 32877691]; SLC39A12 (IntAct/BioGRID) [PMID 28514442]; SMAP1 (IntAct/BioGRID) [PMID 26186194, 28514442, 33961781]; SMDT1 (IntAct) [PMID 32494073]; SNX27 (BioGRID) [PMID 34315543]; SPACA1 (IntAct/BioGRID) [PMID 26186194, 28514442, 33961781]; SQSTM1 (IntAct) [PMID 20562859]; STXBP1 (BioGRID) [PMID 35831314]; SV2A (BioGRID) [PMID 33961781]; TBC1D22A (IntAct/BioGRID) [PMID 26186194, 28514442, 33961781]; TIMM8A (BioGRID) [PMID 33961781]; TRIM44 (IntAct/BioGRID) [PMID 28514442, 33961781]; TRIM67 (BioGRID) [PMID 36215168]; TUBB (IntAct/BioGRID) [PMID 28514442]; YTHDF1 (BioGRID) [PMID 33961781]; ZCCHC10 (BioGRID) [PMID 33961781]; ZNG1B (BioGRID) [PMID 33961781]; ZRANB1 (BioGRID) [PMID 35944360]; ZSCAN20 (BioGRID) [PMID 33961781].
MICU2 is in a complex with MCU (IntAct/CORUM) [PMID 14681455, 24231807, 31533452, 32093523, 32315830, 32494073]; MCUB (IntAct/CORUM) [PMID 14681455, 24231807, 31533452, 32093523, 32315830]; MICU1 (IntAct/CORUM) [PMID 14681455, 24231807, 31533452, 32093523, 32315830, 32494073]; SMDT1 (IntAct/CORUM) [PMID 14681455, 24231807, 31533452, 32093523, 32315830, 32494073].